Drug targets in DrugBank (Homo sapiens), drug, status and target genes

Tivantinib (status not stated): MET
Vebreltinib (status not stated): MET
Zanzalintinib (status not stated): MET
3-[(2,2-DIMETHYLPROPANOYL)AMINO]-N-1,3-THIAZOL-2-YLPYRIDINE-2-CARBOXAMIDE (experimental): METAP1
5-CHLORO-6-METHYL-N-(2-PHENYLETHYL)-2-PYRIDIN-2-YLPYRIMIDIN-4-AMINE (experimental): METAP1
Ovalicin (experimental): METAP1, METAP2
TERT-BUTYL {2-[(1,3-THIAZOL-2-YLAMINO)CARBONYL]PYRIDIN-3-YL}CARBAMATE (experimental): METAP1
(2R,3R,4S,5R,6E)-3,4,5-Trihydroxy-N-[(3S,6R)-6-hydroxy-2-oxo-3-azepanyl]-2-methoxy-8,8-dimethyl-6-nonenamide (experimental): METAP2
(2s,3r)-3-Amino-2-Hydroxy-5-(Ethylsulfanyl)Pentanoyl-((S)-(-)-(1-Naphthyl)Ethyl)Amide (experimental): METAP2
2-[(PHENYLSULFONYL)AMINO]-5,6,7,8-TETRAHYDRONAPHTHALENE-1-CARBOXYLIC ACID (experimental): METAP2
2-[({2-[(1Z)-3-(DIMETHYLAMINO)PROP-1-ENYL]-4-FLUOROPHENYL}SULFONYL)AMINO]-5,6,7,8-TETRAHYDRONAPHTHALENE-1-CARBOXYLIC ACID (experimental): METAP2
3,5,6,8-Tetramethyl-N-Methyl Phenanthrolinium (experimental): METAP2
3-ETHYL-6-{[(4-FLUOROPHENYL)SULFONYL]AMINO}-2-METHYLBENZOIC ACID (experimental): METAP2
5-BROMO-2-{[(4-CHLOROPHENYL)SULFONYL]AMINO}BENZOIC ACID (experimental): METAP2
5-METHYL-2-[(PHENYLSULFONYL)AMINO]BENZOIC ACID (experimental): METAP2
Aclimostat (status not stated): METAP2
Beloranib (status not stated): METAP2
D-Methionine (approved, experimental): METAP2
Fumagillin (experimental): METAP2
N'-((2S,3R)-3-AMINO-2-HYDROXY-5-(ISOPROPYLSULFANYL)PENTANOYL)-N-3-CHLOROBENZOYL HYDRAZIDE (experimental): METAP2
N'-(2s,3r)-3-Amino-4-Cyclohexyl-2-Hydroxy-Butano-N-(4-Methylphenyl)Hydrazide (experimental): METAP2
Nitroxoline (experimental): METAP2
Oxyquinoline (approved): METAP2
PPI-2458 (status not stated): METAP2
TNP-470 (status not stated): METAP2
Acarbose (approved): MGAM, GAA, SI, AMY2A
Celgosivir (status not stated): MGAM
Glycovir (status not stated): MGAM
Voglibose (status not stated): MGAM
ABX-1431 (status not stated): MGLL
6-O-benzylguanine (status not stated): MGMT
Dinitrochlorobenzene (status not stated): MGMT, GSTP1
S-Benzylcysteine (experimental): MGMT
S-Methylcysteine (experimental): MGMT, CTSD
Glutathione (approved, nutraceutical): MGST3, GSTM2, MGST1, MGST2, GSTT1, GLRX, ESD, GGT1, GSTM3, GSTK1, GPX2, MMP9, CYP3A4, GSTM4, GSTO2, GPX4, GSTA1, LTC4S, GSTO1, GPX3, GPX6, GPX5, GPX7, GLRX2, GSTA5, GSTA4, GSTM5, GPX1, GSR, GSTP1, AKR1B1, GLO1, GSS, GSTA3, GSTM1, GSTA2, HAGH, HPGDS, GSTZ1
3-(4-HYDROXYPHENYL)-4,5-DIHYDRO-5-ISOXAZOLE-ACETIC ACID METHYL ESTER (experimental): MIF
3-FLUORO-4-HYDROXYBENZALDEHYDE O-(CYCLOHEXYLCARBONYL)OXIME (experimental): MIF
4-HYDROXYBENZALDEHYDE O-(3,3-DIMETHYLBUTANOYL)OXIME (experimental): MIF
4-HYDROXYBENZALDEHYDE O-(CYCLOHEXYLCARBONYL)OXIME (experimental): MIF
7-Hydroxy-2-Oxo-Chromene-3-Carboxylic Acid Ethyl Ester (experimental): MIF
